Organism: Xenopus tropicalis
Source: Alliance of Genome Resources disease annotations
Evidence codes: IEA electronic annotation

Associated genes (1):
- gatad1 (GATA zinc finger domain containing 1): implicated via orthology, IEA based on GATAD1 (Hsa)

Disease: dilated cardiomyopathy 2B
A dilated cardiomyopathy that has material basis in mutation in the GATAD1 gene on chromosome 7q21.
Identifier: DOID:0110441
Synonyms: CMD2B
Parent terms: is a autosomal recessive disease; is a dilated cardiomyopathy
